GO term: poly-ADP-D-ribose modification-dependent protein binding
Species: Macaca mulatta
Database: Gene Ontology annotations
Description: Binding to a protein upon poly-ADP-ribosylation of the target protein.
Identifier: GO:0160004
Parent terms: is a ADP-D-ribose modification-dependent protein binding
Aspect: molecular function
Evidence codes: IEA electronic annotation

Genes annotated directly (3):
- HTATSF1 (HIV-1 Tat specific factor 1): enables, IEA
- PARP2 (poly(ADP-ribose) polymerase 2): enables, IEA
- CHD1L (chromodomain helicase DNA binding protein 1 like): enables, IEA
